regulation of glial cell apoptotic process
Mus musculus, Gene Ontology annotations

Any process that modulates the frequency, rate, or extent of glial cell apoptotic process.

Identifier: GO:0034350
Parent terms: is a regulation of apoptotic process
Regulates: regulates glial cell apoptotic process
Child terms with annotated genes: negative regulation of glial cell apoptotic process (12); positive regulation of glial cell apoptotic process (5); regulation of oligodendrocyte apoptotic process (4)
Aspect: biological process
Evidence codes: IMP mutant phenotype

Genes annotated directly (1):
- Pmp22 (peripheral myelin protein 22): acts upstream of or within, IMP PMID:11673320

Further genes annotated to more specific terms (17):
Akap12 Ccl2 Cdk5 Cers6 Dll1 Gas6 Gdnf Igf1 Mapk8 Prkca Prkcd Prkch Prkci Ptger2 Rad21 Traf2 Trem2
